Organism: Homo sapiens
Source: Enrichr library Rummagene signatures
Set type: gene sets mined from supplementary tables of open-access papers
Resource: https://rummagene.com/

Labelled up (12):
CDKN2C, CDC20, MCM2, CDC6, CDK4, MCM6, MCM5, BUB3, PRKDC, MCM3, PCNA, CDC7

Gene list: PMC5752532-oncotarget-08-109436-s004.xlsx-HSIL - LSIL-up-Cell Cycle
Study: PMC5752532
